Curated Gene Ontology annotations of one organism
Evidence codes: IDA direct assay

thylakoid membrane (cellular component, GO:0042651)
- pcbA (Light-harvesting complex protein binding chlorophyll d): part of, IDA PMID:15710430

Organism: Acaryochloris marina
